PMC10297136__F5
Homo sapiens, Harmonizome dataset PFOCR Pathway Figure Associations 2024

Glioblastoma multiforme (GBM)-related signal pathways (Pathway Figure Optical Character Recognition, )

Study: PMC10297136
Link: https://pfocr.wikipathways.org/figures/PMC10297136__F5.html
Set type: pathway
Association: protein-pathway associations extracted from figures in published literature
Measurement: association by literature curation

Genes (7):
- RB1 (RB transcriptional corepressor 1)
- CDKN2B (cyclin dependent kinase inhibitor 2B)
- CDK4 (cyclin dependent kinase 4)
- MTOR (mechanistic target of rapamycin kinase)
- EGFR (epidermal growth factor receptor)
- NF1 (neurofibromin 1)
- TP53 (tumor protein p53)
